developmental and epileptic encephalopathy 45
Danio rerio, Alliance of Genome Resources disease annotations

A developmental and epileptic encephalopathy characterized by onset in the first year of life of seizures, global developmental delay, severely impaired intellectual development, hypotonia, and other persistent neurologic deficits that has material basis in heterozygous mutation in the GABRB1 gene on chromosome 4p13.

Identifier: DOID:0080428
Synonyms: DEE45; early infantile epileptic encephalopathy 45; EIEE45
Parent terms: is a early infantile epileptic encephalopathy; is a autosomal dominant disease; is a developmental and epileptic encephalopathy
Evidence codes: IEA electronic annotation

Associated genes (1):
- gabrb1 (gamma-aminobutyric acid type A receptor subunit beta1): implicated via orthology, IEA based on GABRB1 (Hsa)
